SERPINB10 (Homo sapiens): relations recorded in MSigDB transcription factor motif sets

SERPINB10 has its expression controlled by FOXO4; MEF2A.